# aldosterone metabolic process

Organism: Macaca mulatta
Source: Gene Ontology annotations
Aspect: biological process
Evidence codes: IEA electronic annotation

The chemical reactions and pathways involving aldosterone, a corticosteroid hormone that is produced by the zona glomerulosa of the adrenal cortex and regulates salt (sodium and potassium) and water balance.

Genes annotated directly (1):
- EDNRB (endothelin receptor type B): involved in, IEA

Further genes annotated to more specific terms (3):
- CACNA1H (calcium voltage-gated channel subunit alpha1 H)
- CYP11B1 (cytochrome P450 family 11 subfamily B member 1)
- CYP11B2 (cytochrome P450 family 11 subfamily B member 2)

Identifier: GO:0032341
Synonyms: aldosterone metabolism
Parent terms: is a aldehyde metabolic process; is a C21-steroid hormone metabolic process; is a mineralocorticoid metabolic process; is a primary alcohol metabolic process; is a ketone metabolic process; is a olefinic compound metabolic process
Child terms with annotated genes: aldosterone biosynthetic process (3)
